Disease: progressive myoclonus epilepsy 6
Species: Rattus norvegicus
Database: Rat Genome Database disease ontology annotations
Description: A progressive myoclonus epilepsy characterized by onset of ataxia in the first years of life, followed by action myoclonus and seizures later in childhood, and loss of independent ambulation in the second decade that has material basis in homozygous or compound heterozygous mutation in the GOSR2 gene on chromosome 17q21.32.
Identifier: DOID:0111449
Synonyms: EPM6; GOSR2-related progressive myoclonus ataxia; North Sea progressive myoclonus epilepsy; PME type 6; progressive myoclonic epilepsy 6; PROGRESSIVE MYOCLONIC EPILEPSY TYPE 6
Parent terms: is a autosomal recessive disease; is a progressive myoclonus epilepsy
Evidence codes: ISO sequence orthology

Genes annotated directly (1):
- Gosr2 (golgi SNAP receptor complex member 2): ISO from OMIM
